microRNA set: rno04622 RIG I like receptor signaling pathway
Species: Rattus norvegicus
Database: miEAA, miRWalk Pathways mature

microRNAs (1):
rno-miR-24-3p
